Organism: Homo sapiens
Source: Harmonizome dataset HMDB Metabolites of Enzymes
Set type: metabolite
Association: protein-metabolite associations by manual literature curation
Measurement: association by literature curation

Genes (108):
- PNPLA4 (patatin like domain 4, phospholipase and triacylglycerol lipase)
- LIPF (lipase F, gastric type)
- CEL (carboxyl ester lipase)
- MYO9B (myosin IXB)
- PGS1 (phosphatidylglycerophosphate synthase 1)
- PLCB4 (phospholipase C beta 4)
- PRKCZ (protein kinase C zeta)
- PLCD4 (phospholipase C delta 4)
- PLEKHM3 (pleckstrin homology domain containing M3)
- UNC13C (unc-13 homolog C)
- AKAP13 (A-kinase anchoring protein 13)
- PLCH1 (phospholipase C eta 1)
- PLPP2 (phospholipid phosphatase 2)
- PLPP1 (phospholipid phosphatase 1)
- PITPNM1 (phosphatidylinositol transfer protein membrane associated 1)
- PNLIP (pancreatic lipase)
- STAC3 (SH3 and cysteine rich domain 3)
- DGKE (diacylglycerol kinase epsilon)
- ROCK2 (Rho associated coiled-coil containing protein kinase 2)
- TNS2 (tensin 2)
- PLCB2 (phospholipase C beta 2)
- TRPC3 (transient receptor potential cation channel subfamily C member 3)
- LIPC (lipase C, hepatic type)
- AWAT1 (acyl-CoA wax alcohol acyltransferase 1)
- PCYT1A (phosphate cytidylyltransferase 1A, choline)
- DEF8 (differentially expressed in FDCP 8 homolog)
- PLCB3 (phospholipase C beta 3)
- PLEKHM1 (pleckstrin homology and RUN domain containing M1)
- DAGLA (diacylglycerol lipase alpha)
- PNLIPRP2 (pancreatic lipase related protein 2 (gene/pseudogene))
- PRKCQ (protein kinase C theta)
- SGMS2 (sphingomyelin synthase 2)
- TRPC6 (transient receptor potential cation channel subfamily C member 6)
- UNC13B (unc-13 homolog B)
- RAF1 (Raf-1 proto-oncogene, serine/threonine kinase)
- LIPE (lipase E, hormone sensitive type)
- UNC13A (unc-13 homolog A)
- CDC42BPB (CDC42 binding protein kinase beta)
- CDS2 (CDP-diacylglycerol synthase 2)
- BRAF (B-Raf proto-oncogene, serine/threonine kinase)
- DAGLB (diacylglycerol lipase beta)
- PRKCA (protein kinase C alpha)
- DGKI (diacylglycerol kinase iota)
- PLCH2 (phospholipase C eta 2)
- DGKQ (diacylglycerol kinase theta)
- DGAT1 (diacylglycerol O-acyltransferase 1)
- LIPG (lipase G, endothelial type)
- PNLIPRP1 (pancreatic lipase related protein 1)
- DGAT2 (diacylglycerol O-acyltransferase 2)
- AWAT2 (acyl-CoA wax alcohol acyltransferase 2)
- PRKCE (protein kinase C epsilon)
- DGKB (diacylglycerol kinase beta)
- PRKCH (protein kinase C eta)
- ARHGEF2 (Rho/Rac guanine nucleotide exchange factor 2)
- PNPLA2 (patatin like domain 2, triacylglycerol lipase)
- ARHGEF28 (Rho guanine nucleotide exchange factor 28)
- ROCK1 (Rho associated coiled-coil containing protein kinase 1)
- SLC27A1 (solute carrier family 27 member 1)
- RASSF1 (Ras association domain family member 1)
- GMIP (GEM interacting protein)
- KSR1 (kinase suppressor of ras 1)
- SGMS1 (sphingomyelin synthase 1)
- CIT (citron rho-interacting serine/threonine kinase)
- PRKD3 (protein kinase D3)
- CHPT1 (choline phosphotransferase 1)
- VAV2 (vav guanine nucleotide exchange factor 2)
- RASGRP1 (RAS guanyl releasing protein 1)
- ARAF (A-Raf proto-oncogene, serine/threonine kinase)
- PRKCD (protein kinase C delta)
- DGAT2L6 (diacylglycerol O-acyltransferase 2 like 6)
- MOGAT2 (monoacylglycerol O-acyltransferase 2)
- KSR2 (kinase suppressor of ras 2)
- CDC42BPG (CDC42 binding protein kinase gamma)
- PNPLA3 (patatin like domain 3, 1-acylglycerol-3-phosphate O-acyltransferase)
- CDIPT (CDP-diacylglycerol--inositol 3-phosphatidyltransferase)
- TRPC7 (transient receptor potential cation channel subfamily C member 7)
- PLPP3 (phospholipid phosphatase 3)
- MOGAT1 (monoacylglycerol O-acyltransferase 1)
- DGKK (diacylglycerol kinase kappa)
- ARHGAP29 (Rho GTPase activating protein 29)
- MOGAT3 (monoacylglycerol O-acyltransferase 3)
- PRKCB (protein kinase C beta)
- PLCD3 (phospholipase C delta 3)
- PLCB1 (phospholipase C beta 1)
- RAPGEF2 (Rap guanine nucleotide exchange factor 2)
- DGKH (diacylglycerol kinase eta)
- CDC42BPA (CDC42 binding protein kinase alpha)
- PLCZ1 (phospholipase C zeta 1)
- CDS1 (CDP-diacylglycerol synthase 1)
- PRKCI (protein kinase C iota)
- DGKD (diacylglycerol kinase delta)
- RASGRP4 (RAS guanyl releasing protein 4)
- ARHGAP45 (Rho GTPase activating protein 45)
- PLCE1 (phospholipase C epsilon 1)
- PNLIPRP3 (pancreatic lipase related protein 3)
- RASGRP2 (RAS guanyl releasing protein 2)
- PRKCG (protein kinase C gamma)
- PLCG2 (phospholipase C gamma 2)
- AGK (acylglycerol kinase)
- LPL (lipoprotein lipase)
- PRKD2 (protein kinase D2)
- DGKG (diacylglycerol kinase gamma)
- GAL3ST1 (galactose-3-O-sulfotransferase 1)
- PRKD1 (protein kinase D1)
- PLCD1 (phospholipase C delta 1)
- PLCG1 (phospholipase C gamma 1)
- DGKA (diacylglycerol kinase alpha)
- VAV3 (vav guanine nucleotide exchange factor 3)

Gene list: DG(20:4n3/0:0/20:4n3)
Link: http://www.hmdb.ca/metabolites/HMDB56377
